Organism: Caenorhabditis elegans
Source: WormEnrichr library Phenotypes WormBase 2018
Set type: genes associated with a phenotype

Genes (19):
ced-4, coq-1, crt-1, drp-1, F54F7.14, F54F7.8, fzo-1, glrx-10, mes-1, ric-7, sir-2.1, skn-1, smf-1, smf-2, soc-1, spr-4, vha-10, vha-12, xtr-1

Gene set: neuron degeneration variant WBPhenotype:0000636
